Organism: Escherichia coli K-12
Source: Gene Ontology annotations
Aspect: molecular function
Evidence codes: IBA biological aspect of ancestor; IDA direct assay; IEA electronic annotation; ISM sequence model; ISS sequence or structural similarity

Genes annotated directly (31):
- msrQ (membrane-bound flavocytochrome MsrQ): enables, IDA PMID:15987891; IBA; IEA
- yieF (quinone reductase): enables, IDA PMID:14766567
- dfp (fused 4'-phosphopantothenoylcysteine decarboxylase and phosphopantothenoylcysteine synthetase): enables, IDA PMID:10922366; IDA PMID:2999089; IEA; IBA
- azoR (FMN dependent NADH:quinone oxidoreductase): enables, IDA PMID:11583992; IEA
- ydjA (putative oxidoreductase YdjA): enables, IDA PMID:18241886; IDA PMID:19852945
- nuoF (NADH:quinone oxidoreductase subunit F): contributes to, IDA PMID:7607227 | enables, IEA; ISS PMID:7690854
- nemA (N-ethylmaleimide reductase): enables, IDA PMID:19852945; IEA
- rutE (putative malonic semialdehyde reductase): enables, IDA PMID:19852945
- nfsA (NADPH-dependent nitro/quinone reductase NfsA): enables, IDA PMID:8755878
- nuoE (NADH:quinone oxidoreductase subunit E): contributes to, IDA PMID:7607227
- cysJ (sulfite reductase, flavoprotein subunit): enables, IDA PMID:7657631; IEA; IBA
- lldD (L-lactate dehydrogenase): enables, IDA PMID:18473; IEA
- nfsB (NAD(P)H-dependent nitroreductase NfsB): enables, IDA PMID:11491290; IDA PMID:8947835
- norV (anaerobic nitric oxide reductase flavorubredoxin): enables, IDA PMID:9660187; IEA
- pdxH (pyridoxine/pyridoxamine 5'-phosphate oxidase): enables, IDA PMID:7696318; IDA PMID:7860596; IEA
- fldB (flavodoxin 2): enables, IDA PMID:25380767; IEA
- dusC (tRNA-dihydrouridine(16) synthase): enables, IDA PMID:25902496; IEA
- aroC (chorismate synthase): enables, IDA PMID:10956653; IDA PMID:8824216
- nuoG (NADH:quinone oxidoreductase subunit G): contributes to, IDA PMID:7607227
- pyrD (dihydroorotate dehydrogenase, type 2): enables, IDA PMID:2992959
- kefF (regulator of KefC-mediated potassium transport and quinone oxidoreductase): enables, IDA PMID:21742892; IBA; IEA
- preA (dihydropyrimidine dehydrogenase (NAD(+)) subunit PreA): contributes to, IDA PMID:34097066
- mioC (flavoprotein MioC): enables, IDA PMID:10913144; IEA
- glpB (anaerobic glycerol-3-phosphate dehydrogenase subunit B): enables, ISM PMID:3286606
- hemG (protoporphyrinogen oxidase): enables, IDA PMID:19583219; IDA PMID:20484676; IEA; IBA
- wrbA (NAD(P)H:quinone oxidoreductase): enables, IDA PMID:16672604; IEA
- fadH (2,4-dienoyl-CoA reductase): enables, IDA PMID:10933894; IEA
- ycaK (putative oxidoreductase YcaK): enables, IDA PMID:19852945
- kefG (glutathione-regulated potassium-efflux system ancillary protein KefG): enables, IBA
- nrdI (dimanganese-tyrosyl radical cofactor maintenance flavodoxin NrdI): enables, IDA PMID:18799738; IEA; IBA
- yqcA (putative flavodoxin YqcA): enables, IDA PMID:23749454; IDA PMID:25093851; IEA

Genes annotated directly: enables, IEA (7):
dusB rsxG dusA rutF fldA yddH glpA

GO term: FMN binding
Binding to flavin mono nucleotide. Flavin mono nucleotide (FMN) is the coenzyme or the prosthetic group of various flavoprotein oxidoreductase enzymes.
Identifier: GO:0010181
Synonyms: flavin mononucleotide binding
Parent terms: is a ribonucleotide binding; is a anion binding
